Disease: neuroocular syndrome
Species: Homo sapiens
Database: GenCC gene-disease validity submissions
Identifier: MONDO:0859193

Genes (1):
- PRR12 (proline rich 12): definitive (autosomal dominant, ClinGen) PMID:29556724 PMID:33314030; strong (autosomal dominant, Labcorp Genetics (formerly Invitae)) PMID:26163108 PMID:29556724
